Compound: naloxone
Species: Homo sapiens
Database: DrugCentral

Targets (5):
- ADORA3 (adenosine A3 receptor): pIC50 8.8; gpcr
- CYP2D6 (cytochrome P450 family 2 subfamily D member 6 (gene/pseudogene)): pIC50 5.699; enzyme
- OPRD1 (opioid receptor delta 1): antagonist; pKi 7.27; gpcr
- OPRK1 (opioid receptor kappa 1): antagonist; pKi 8.5; gpcr
- OPRM1 (opioid receptor mu 1): antagonist; mechanism of action; pKi 8.81; gpcr
